Organism: Mus musculus
Source: Gene Ontology annotations
Aspect: biological process
Evidence codes: IMP mutant phenotype

Genes annotated directly (1):
- Pcdhga3 (protocadherin gamma subfamily A, 3): acts upstream of or within, IMP PMID:21917590

GO term: lipid tube assembly involved in organelle fusion
The aggregation, arrangement and bonding together of a set of macromolecules to form a macromolecular complex that contains a tube of lipid surrounded by a protein coat involved in membrane shaping of vesicle membranes as organelles fuse.
Identifier: GO:0060989
Synonyms: lipid tubulation involved in organelle fusion
Parent terms: is a lipid tube assembly; part of organelle fusion
